GO term: methylglyoxal reductase (NADPH) (acetol producing) activity
Species: Mus musculus
Database: Gene Ontology annotations
Description: Catalysis of the reaction: hydroxyacetone + NADP+ = H+ + methylglyoxal + NADPH.
Identifier: GO:1990002
Synonyms: methylglyoxal reductase (NADPH-dependent, acetol producing)
Parent terms: is a oxidoreductase activity, acting on the CH-OH group of donors, NAD or NADP as acceptor
Aspect: molecular function
Evidence codes: IEA electronic annotation; ISO sequence orthology; ISS sequence or structural similarity

Genes annotated directly (2):
- Akr1a1 (aldo-keto reductase family 1, member A1): enables, ISS; ISO; IEA
- Kcnab2 (potassium voltage-gated channel, shaker-related subfamily, beta member 2): enables, ISS; ISO; IEA
